Organism: Homo sapiens
Source: Human Phenotype Ontology gene annotations

Genes with this phenotype in their diseases (1):
- DLD (dihydrolipoamide dehydrogenase): pyruvate dehydrogenase E3 deficiency (OMIM:246900, 1/1)

Phenotype: Increased CSF valine concentration
Any increased amount from normal of valine in the cerebrospinal fluid.
Identifier: HP:0500187
Synonyms: High valine levels in cerebrospinal fluid
Parent terms: is a Abnormal CSF valine concentration
